developmental and epileptic encephalopathy 24
Homo sapiens, Alliance of Genome Resources disease annotations

A developmental and epileptic encephalopathy characterized by onset in infancy of refactory seizures, severely impaired global development, intellectual disability, and behavioral abnormalities that has material basis in heterozygous mutation in the HCN1 gene on chromosome 5p12.

Identifier: DOID:0080429
Synonyms: DEE24; early infantile epileptic encephalopathy 24; EIEE24
Parent terms: is a early infantile epileptic encephalopathy; is a autosomal dominant disease; is a developmental and epileptic encephalopathy
Evidence codes: IAGP association of genotype and phenotype

Associated genes (1):
- HCN1 (hyperpolarization activated cyclic nucleotide gated potassium channel 1): implicated, IAGP
